Organism: Homo sapiens
Source: Enrichr library Rummagene transcription factors
Set type: gene sets mined from supplementary tables of open-access papers
Resource: https://rummagene.com/

Genes (323):
ABCF2, ABCF2-H2BK1, ABLIM1, ACTG1, ACTN1, ACTN4, ACTR2, ACTR3, ADD1, ADD3, AGK, AHNAK, AIMP1, ARGLU1, ARHGAP11A, ARHGAP45, ARHGEF1, ARL6IP4, ARPC1B, ARPC2, ARPC4, ARPC5, ARPC5L, ATAD3A, ATAD3B,
ATAD3C, ATP5F1A, ATP5F1B, ATP5MF, B2M, CAD, CALM1, CAMK2D, CAPZA1, CAPZA2, CAPZB, CARMIL2, CBFB, CCAR2, CCT2, CCT4, CCT5, CCT6A, CCT7, CCT8, CD3G, CD4, CD48, CD5, CD6,
CDK1, CHCHD3, CHMP4B, CHMP4BP1, CLIC1, CLNS1A, CLTC, CORO1A, COXFA4, CSK, DARS1, DBN1, DDB1, DDX1, DDX17, DDX20, DDX21, DDX41, DDX46, DDX5, DDX6, DECR1, DEK, DHX15, DHX30,
DHX9, DKC1, DNAJA1, DNAJA2, DNAJC9, DOCK2, DYNC1H1, DYNLL1, EDC4, EEF1D, EEF1G, EEF2, EFHD2, EFR3A, EIF2B3, EIF2B5, EIF3D, EIF4A1, EIF4A3, ELAVL1, ELMO1, EMD, ENO1, EPRS1, ERH,
ESYT1, EVL, FBL, FBXW11, FLII, FLNA, FLNB, FLOT1, FMNL1, FTL, FXR1, FYN, GAR1, GCN1, GEMIN2, GEMIN4, GEMIN6, GEMIN7, GIMAP8, GNAI2, GNAI3, GNB1, HADHA, HADHB, HCLS1,
HMGB2, HNRNPA0, HNRNPA2B1, HNRNPA3, HNRNPAB, HNRNPD, HNRNPF, HNRNPK, HNRNPL, HNRNPM, HNRNPU, HPX, HSP90AA1, HSP90AA4P, HSP90AB1, HSP90AB3P, HSPD1, IARS1, IDH2, IKZF1, IL16, ILF2, ILF3, IMPDH2, IPO7,
JAK1, KIF2A, KPNA2, KPNB1, LAPTM5, LARP1, LCK, LCP1, LDHA, LIMA1, LIME1, LMNB1, LRCH1, LRCH3, LRCH4, LRPPRC, LRRFIP2, LSP1, LUZP1, MAP4, MATR3, MCM3, MCM7, MNDA, MPRIP,
MSH6, MTCH2, MYL6B, MYO18A, MYO1B, MYO1F, MYO1G, MYO5A, NAP1L1, NDUFA9, NFATC2, NOP56, NUP93, PABPC1, PABPC3, PABPC4, PABPN1, PALM2AKAP2, PARP1, PCBP1, PCM1, PDHB, PDIA3, PFN1, PGK1,
PHGDH, PLEC, PNN, PPIA, PPM1G, PPP1CA, PPP1CB, PPP1CC, PPP1R12A, PPP1R18, PPP1R9B, PPP6C, PPP6R1, PRKAR1A, PRKDC, PRMT5, PRPF19, PRPF40A, PSD4, PSMD2, PTPRC, PUF60, PYHIN1, RAB10, RAB8B,
RAC2, RACK1, RBM25, RBM39, RCC2, RFLNB, RFTN1, RNF213, RNPS1, RP9, RPA2, RPA3, RPL10A, RPL12, RPL36, RPLP1, RPLP2, RPN1, RPS12, RPS2, RPS28, RPSA, RPSA2, RTCB, RTRAF,
RUNX1, RUNX3, RUVBL2, SAMHD1, SAP18, SF3B1, SF3B2, SF3B3, SFXN1, SH3BGRL3, SIPA1, SLC25A10, SLC25A11, SLC25A5, SLC3A2, SLIRP, SMC2, SMC4, SMN1, SMN2, SNRPF, SNU13, SPECC1L, SPTAN1, SPTBN1,
SQOR, SQSTM1, SRSF1, SRSF2, SRSF3, SRSF6, SRSF7, STAT1, STAT3, STRAP, SUB1, SUN2, SVIL, SYNCRIP, TAPBP, TARDBP, TCOF1, TCP1, TECR, TFCP2, TFRC, TMOD2, TMOD3, TMPO, TNFAIP3,
TRIM21, TRIM28, TUBA1C, TUBA4A, TUBB, TUFM, U2AF2, UBASH3A, UBTF, UNC45A, UPF1, UQCRC2, UQCRH, UQCRHL, VASP, VDAC2, WARS1, XRCC5, XRCC6, YWHAB, YWHAQ, ZAP70, ZC3HAV1

Gene set: PMC7068643-mmc2.xlsx-STAT3 interactome-Unnamed 2 STAT3
Study: PMC7068643
